Compound: PARP1-IN-7
Species: Homo sapiens
Database: Probes & Drugs

Targets (5):
- PARP1 (poly(ADP-ribose) polymerase 1): biochemical pActivity 9.0; cellular pActivity 8.96
- PARP2 (poly(ADP-ribose) polymerase 2): cellular pActivity 8.09
- PARP3 (poly(ADP-ribose) polymerase family member 3): biochemical pActivity 5.1
- TNKS (tankyrase): biochemical pActivity 6.11
- TNKS2 (tankyrase 2): biochemical pActivity 7.13
